Organism: Homo sapiens
Source: Harmonizome dataset GO Biological Process Annotations 2015
Set type: biological process

Genes (22):
AMELX, BMP4, CCL2, CCN2, ENG, F2, F2R, HDAC2, IHH, ITGA2, MKX, PDGFRB, RGCC, SCX, SERPINB7, SERPINF2, SUCO, TGFB1, TGFB3, UCN, UTS2, WNT4

Gene set: positive regulation of collagen biosynthetic process
Any process that activates or increases the frequency, rate or extent of the chemical reactions and pathways resulting in the formation of collagen, any of a group of fibrous proteins of very high tensile strength that form the main component of connective tissue in animals. (Gene Ontology, GO_0032967)
Link: http://amigo.geneontology.org/amigo/term/GO:0032967
